# retinoschisis

Organism: Danio rerio
Source: Alliance of Genome Resources disease annotations
Evidence codes: IEA electronic annotation

A vitreoretinal dystrophy characterized by splitting of the neuroretinal layers. It occurs in two forms: degenerative retinoschisis and X chromosome-linked juvenile retinoschisis.

Associated genes (3):
- tyr (tyrosinase): implicated via orthology, IEA based on TYR (Hsa)
- rs1a (retinoschisin 1a): implicated via orthology, IEA based on RS1 (Hsa)
- rs1b (retinoschisin 1b): implicated via orthology, IEA based on RS1 (Hsa)

Identifier: DOID:8465
Synonyms: degenerative retinoschisis; juvenile retinoschisis; retinoschises; RS
Parent terms: is a retinal degeneration
Child terms with annotated genes: X-linked juvenile retinoschisis 1 (2)
